increased duration of septum assembly
Schizosaccharomyces pombe, PomBase single-locus phenotype annotations

A cellular process phenotype observed in the vegetative growth phase of the life cycle in which the duration of septum assembly is longer than normal.

Identifier: FYPO:0000651
Synonyms: increased duration of division septum assembly; increased duration of division septum formation involved in mitotic cytokinesis; increased duration of septum assembly during vegetative growth; prolonged septum assembly
Parent terms: is a abnormal septum assembly

Genes whose perturbation gives this phenotype (5):
- cdc16 (two-component GAP Cdc16): cdc16-116 (amino_acid_mutation, Not assayed or wild type, microscopy) PMID:762020
- cwh43 (glycosylceramide biosynthesis protein): cwh43-G753R (amino_acid_mutation, Not assayed or wild type, microscopy) PMID:30072439
- cyk3 (cytokinesis protein Cyk3): cyk3delta (deletion, microscopy) PMID:22573890
- liz1 (plasma membrane pantothenate transmembrane transporter Liz1): liz1delta (deletion, microscopy) PMID:15075270
- pxl1 (paxillin-like protein Pxl1): pxl1delta (deletion, microscopy) PMID:18256290
